Organism: Homo sapiens
Source: ChEA3 tissue library, all tissues
Content: genes co-expressed with the factor in samples of this tissue

Co-expressed genes (300):
RAG1, RAG2, DNTT, CD79B, TRGV5P, TP53INP1, CTD-2062F14.2, LCN6, RP11-484L7.1, TOP2B, RP5-928E24.4, IRAG2, RP11-24B13.2, SLC60A2P1, IGHV5-78, RNF122, PAX5, IBA57, SRGAP1, NUBPL, NOG, TRIM64B, RP11-12J10.3, FEM1A, ZNF493,
RP11-154D6.2, RUBCNL, RP11-451O13.1, RP11-354K4.1, TTL, CFAP251, CEP43, RP11-628J14.1, NTNG1, RP11-358L22.2, PLAG1, TIGD2, CNR2, GANC, NOVA2, GALNT7, DTX1, RP11-329N22.2, HTATSF1P1, ABHD13, COG8, HMCES, LYPD4, VDAC1P8, RP11-179A10.2,
NUGGC, GAB1, KLHL6, NABP1, IKZF1, HMGN1P14, GCM1, FCRL1, PDZD7, CCDC121, AC069282.6, ZNF688, RGS16, RP11-6L6.2, DRD3, EEF1A1P31, CYFIP2, BTN3A2, SNRPD2P1, ARHGEF10, ZNF414, KAT6A, BPNT1, OR13A1, PPARG,
BICDL1, LEF1, ATF6, FCRLA, TMEM131L, MFN1, RPA4, AC092106.1, SHOX, YBX3P1, MARCKSL1P2, CD22, ARK2C, GFOD1, MEMO1, CD19, CPEB1, GCNT7, RPS6P21, FCRL2, CD6, SLITRK2, CRB1, RCSD1, RP11-324H7.1,
CSGALNACT1, NIBAN3, HNRNPA1P40, ZNF557, ALDH5A1, GPLD1, USP34, FAM124A, TCL1B, SYT12, ITK, GJD2, AC004386.4, RRN3P3, RP11-93O17.2, OSBPL6, TCF7, FOXP1, RPS3AP46, SLC25A45, ETS1, ARPP21, SALL4, FOXD2, SPATA17,
CTD-2521M24.4, MS4A1, PIK3AP1, SNX29P2, PCDHB1, TXN2, IKZF3, TSLIG2, HIVEP3, VPREB3, RP11-38O23.4, RAB12, PLEKHA2, LAPTM5, BCL2, ZC3H12D, ZNF736, CARMIL2, CD5, CICP27, USP6NL, DNAJB5P1, AFF3, VRK3, CSF2RA,
BRI3BPP1, CD37, CARD11, CD72, ZC3H8, RP11-292B8.2, SLITRK5, CNOT6L, FCMR, CD79A, NEUROD2, RP11-536C10.1, MAS1, BLK, MYO15A, DNASE1, USP15, CCNI2, RALGPS2, ZNF578, HS3ST1, CXCR5, TNFRSF25, RP11-420K14.6, SLITRK4,
RPSAP48, PRDM15, LIN52, CXCR4, KIF21B, TRABD2A, LRRC37A, AC091493.1, RHOH, SIX3, NOL9, LDLRAD4, GPR35, BCL7A, COA8, PPP1R26P1, EMX2, RP13-93L13.2, STK4, BTG1, BTBD7P1, PPM1K, TPM4P1, AC006509.7, FPGT-TNNI3K,
PLEKHA3, LRTM1, CD28, SENP7, PGBD4, QRSL1, IL21R, AC008686.1, SEPTIN14, RIC3, NLRC3, RBM43, DCX, CCR4, MLLT3, PLD5, RIPOR2, RHD, EIF2AK3, WNT1, MYCBP2, P2RX5, IL16, APOBEC3D, EPC1,
CLEC2D, RP5-994D16.11, DNMT3A, LPIN3, NUP88, SUZ12P1, EVL, RP11-290O12.1, IL4R, FAM107B, ZNF891, YY1, KLLN, NFATC1, SATB1, ZNF26, RP11-334E6.2, RP11-548K12.6, ARIH1, RAB2B, HNRNPA1P54, ATM, GBP1P1, CTB-133G6.1, GSTO2,
SLC25A48, SCYL3, GVINP1, SFI1, STRBP, FANCD2, RHOXF2B, TARBP1, CNNM2, MAP1B, MAP4K1, GPM6A, SULT1A1, ANKS1B, SPATA4, MOGAT3, ELL3, FGF8, MYADML, SERPINA9, VPS53, FYN, RAPGEF6, IL12RB1, SNX29,
SCAND2P, TMEM167B, MIX23, GPALPP1, BCL11B, PIK3CG, TTC17, ANKRD36BP2, FNBP4, DPP6, ADAM17, NAALADL2, CD7, USP27X, PTPRC, SYNE2, GPX6, AVL9, NMD3, ARHGEF26, LRRC69, KARS1P3, GMFB, LIPH, ZBTB8B

Transcription factor: BACH2 (BACH transcriptional regulator 2)
